Organism: Homo sapiens
Source: GenCC gene-disease validity submissions

Genes (1):
- MAN1B1 (mannosidase alpha class 1B member 1): strong (autosomal recessive, Ambry Genetics); strong (autosomal recessive, Labcorp Genetics (formerly Invitae)) PMID:24566669; definitive (autosomal recessive, G2P) PMID:21763484 PMID:21937992; strong (autosomal recessive, PanelApp Australia) PMID:24348268

Disease: Rafiq syndrome
Identifier: MONDO:0013624
